Set: PMC4907486-ppat.1005660.s014.xlsx-WA314ΔYopM Vs Mock 1 5H down-Associated Gene Name
Species: Homo sapiens
Database: Enrichr library Rummagene signatures
Study: PMC4907486
Set type: gene sets mined from supplementary tables of open-access papers
Resource: https://rummagene.com/

Labelled down (1028):
AACS ABCB8 ABCC1 ABCC10 ABCD4 ABHD16A ABHD17A ACAD8 ACADS ACOT1 ACOT2 ACP2 ACP5 ACP6 ACTL10 ACVR1B ACVRL1 ADAM15 ADAM8 ADCK5 ADCY3 ADGRE1 AGPAT2 AGRN AGTRAP
AKAP8 AKR1A1 ALDOA ALG1 ALG12 ALG1L2 ALG3 ALKBH6 ALOX12 AMDHD2 AMFR ANAPC2 ANKRD63 ANO10 AP4M1 AP5B1 APEH APEX2 APLP2 APOBR APOE APP ARFGAP2 ARID3A ARID3B
ARMC6 ARSA ASIP ASPHD1 ATF6B ATG101 ATG9A ATOSB ATP13A1 ATP13A2 ATP2A2 ATP6AP1 ATP6V0A1 ATP6V0B ATP6V0C ATP6V0D1 ATRAID AUP1 AVPI1 B3GALT4 B3GALT6 B3GAT3 B3GNT8 B4GALNT3 B4GALT3
B4GALT7 B4GAT1 BAHD1 BAIAP2L2 BCAP31 BCS1L BEST1 BIN3 BLOC1S3 BLOC1S4 BLTP2 BOK BORCS6 BRAT1 BRD1 BRF2 BRPF1 BSG BST2 BUD13 BYSL C1R C2CD2L C5AR2 CA11
CADM4 CALHM2 CALR CAND2 CAPN10 CARD14 CASS4 CBARP CBX4 CBX8 CC2D1B CCDC107 CCDC127 CCDC137 CCDC142 CCDC51 CCDC9B CD151 CD276 CD2BP2 CD300A CD300C CD37 CD59 CD63
CD99L2 CDAN1 CDK5R1 CDK9 CEBPB CEBPD CELSR1 CEP250 CEP68 CERCAM CERS2 CHAD CHI3L1 CHID1 CHPF CHPF2 CHRNB2 CHST12 CHST14 CILP2 CIRBP CISH CLBA1 CLCN7 CLDN23
CLEC11A CLIC3 CLK2 CLP1 CLPTM1 CLPTM1L CLSTN1 CNNM2 CNNM3 CNOT12 CNPY4 COASY COL18A1 COL6A2 COLGALT1 COMT COQ6 CORO1B CPQ CPSF4 CRELD1 CRELD2 CRTAP CRY2 CST3
CSTF1 CSTF2 CTDP1 CTNS CTSD CTSF CTSZ CTU1 CUTA CXCL16 CYB561A3 CYB561D1 CYB561D2 CYB5R1 CYBA CYP2S1 DAGLB DAPK3 DBP DCAF15 DDIT3 DDRGK1 DDX20 DDX27 DDX28
DERL3 DGAT1 DGCR2 DGKZ DHCR24 DHDDS DHRS1 DHRS7 DHRS7B DHX30 DNAJB11 DNAJB12 DNAJC1 DNAJC14 DNAJC5 DNASE1L1 DNASE1L2 DNASE2 DOHH DOK1 DOLK DOLPP1 DPAGT1 DPEP2 DPF2
DPH7 DPP3 DPP7 DUS2 DUSP28 E4F1 EBP ECE1 ECI1 ECM1 EDC4 EDEM2 EGFL7 EHBP1L1 EIF1AD EIF2B4 EIF4A1 EIF4G1 ELAC2 ELMO3 ELOVL1 ELP6 EMC10 EMC3 EMC4
EMILIN1 EML2 ENG ENTPD6 EOLA1 EOLA2 EPDR1 EPHA1 EPHX1 EPOR ERF ERGIC3 ERP29 ESRRA ESS2 FABP5 FABP5P3 FADS2 FADS3 FAM131A FAM174A FAM20C FAM219B FAM234A FAM3A
FAM50A FAM50B FANCF FBXL12 FBXL6 FBXO10 FBXO46 FCRLA FERMT3 FGFR1 FGFRL1 FICD FITM2 FIZ1 FKBP2 FKBP9 FKRP FLNB FOLR1 FRMD8 FRMD8P1 FRS3 FTSJ3 FURIN FUS
FXR2 FZD8 G6PC3 GAA GADD45G GAL GALNS GALNT2 GANAB GATD1 GBA1 GBA2 GCC1 GCDH GDF15 GGCX GGT1 GGT2P GGT3P GGTLC1 GGTLC2 GGTLC3 GHDC GLB1 GLB1L
GLMP GLTPD2 GNPTG GOLGA2 GORASP1 GPAA1 GPATCH3 GPKOW GPR150 GPS2 GRIN3A GRN GSDMD GTF2F1 GTF3C1 GUSB HACL2 HAUS8 HBEGF HCST HDGFL2 HDHD3 HECTD3 HEXA HEXB
HEXIM1 HEXIM2 HHAT HHEX HIC2 HK3 HM13 HMGXB3 HNRNPM HPS6 HROB HYAL1 HYAL2 HYAL3 ID2 IDUA IER5 IER5L IFI30 IKBKG IL10RB IL17RE IL18BP INAFM1 INKA1
INTS11 INTS5 IP6K2 ITFG2 ITGA3 ITGAE ITGAL ITGAM ITGAX ITGB2 ITGB3 ITGB5 ITM2C JMJD4 KANSL2 KCNJ5 KCNK6 KCNN4 KCTD11 KCTD2 KCTD5 KCTD7 KDELR1 KIAA0319L KIAA2013
KLF16 KLHL11 KLHL25 KLHL26 KRI1 KRTCAP3 KTI12 L3MBTL1 LAMP1 LAPTM5 LCMT2 LDHD LEMD2 LENG1 LENG9 LETM1 LFNG LIN37 LIN7B LIPE LMAN2 LMBR1L LMF1 LMF2 LMNA
LONP1 LONRF3 LPCAT3 LPIN3 LRFN4 LRP10 LRPAP1 LRRC75B LRRC8A LTBR LYL1 LZTS2 MAD2L1BP MAFB MAFK MAN1B1 MAN2A2 MAN2B1 MAN2B2 MANF MAP1A MAP7D1 MAT2A MATR3 MAU2
MBOAT7 MBTPS1 MCOLN1 MED18 MELTF METRNL METTL13 METTL17 METTL25B MEX3B MFAP4 MFSD12 MGAT1 MGAT2 MGAT4B MIDN MIEF2 MIER2 MIGA2 MLYCD MMP14 MMP15 MMP9 MNT MOCS3
MPDU1 MPPE1 MPZ MRM3 MRPL2 MRPL28 MRPL38 MSTO1 MTERF4 MTMR11 MTX1 MUL1 MUS81 MVP MXRA7 MYDGF MYH9 MYORG NAA10 NAB2 NADK NAGLU NAGPA NAGS NAIF1
NAPRT NAT9 NAXE NCLN NDN NDST2 NDUFS2 NDUFV1 NECTIN1 NECTIN2 NECTIN4 NEIL1 NENF NEU1 NEURL4 NFAM1 NFE2L1 NHLRC1 NIT1 NKG7 NLRX1 NME3 NOC2L NOP56 NOSIP
NPM2 NR2C2AP NR2F6 NRROS NSDHL NSMCE3 NTMT1 NUCB1 NUDT22 NUDT9 NUP85 OBSL1 OCSTAMP OGFOD2 OGFOD3 OGFR OGG1 OLFM1 ORMDL2 OS9 OSGIN1 OVOL1 P2RX1 P3H1 P3H4
P4HA2 P4HB P4HTM PAF1 PAFAH1B3 PAGR1 PAQR4 PBXIP1 PCDHGA10 PCDHGB5 PCNX3 PCSK7 PDCD1 PDF PDIA4 PDIA6 PDP2 PEAR1 PELP1 PES1 PEX16 PGAP3 PGAP6 PGD PGP
PHETA1 PHETA2 PHF13 PHF23 PIAS4 PICK1 PIEZO1 PIGC PIGG PIGO PIGQ PIGS PIGT PIK3IP1 PILRB PIP4P1 PISD PKM PLA2G15 PLAC9 PLAUR PLD3 PLEKHF1 PLEKHH3 PLEKHJ1
PLEKHO2 PLIN4 PLOD1 PLOD3 PLXNB2 PLXND1 PMPCA PNPLA2 PNPLA6 PODXL2 POFUT2 POLD4 POLG POLM POLR1C POMGNT1 POMGNT2 POMT1 POMT2 POR PORCN PPAN PPAN-P2RY11 PPIB PPIL2
PPM1M PPOX PPP1R35 PPP1R37 PRKCSH PROCR PRPF6 PRR33 PRRG2 PRSS21 PSAP PSMB10 PTCD1 PTDSS2 PTGDS PTGES2 PTGS1 PTPRF PUF60 PUS1 PWWP2B QPCTL QSOX1 RAB20 RAB42
RAB6B RABAC1 RABEP2 RABGGTA RCE1 REEP4 REEP5 REEP6 RELT RENBP RETREG2 RETREG3 RETSAT RFNG RGL2 RHBDD2 RHBDD3 RIOX1 RIPK3 RMDN3 RNASET2 RNF121 RNF122 RNF215 RNF25
RNF26 RNF31 RNH1 RPAIN RPN2 RPUSD1 RPUSD2 RRAGA RRBP1 RRP1 RRP12 RRP8 RRS1 RTN4 RUNDC1 RUSC2 RUSF1 RXFP4 RYR1 S1PR4 SAC3D1 SACK1G SAFB SAFB2 SART1
SAT2 SCAMP2 SCAMP3 SCAMP4 SCAP SCPEP1 SCRN2 SDC3 SDF2 SDF4 SDHA SDHAF1 SDR39U1 SDSL SEC16A SEC61A1 SELENOS SEMA6A SERTAD1 SERTAD3 SEZ6L2 SGK1 SGSH SH2B1 SH3BP5L
SH3GL1 SIDT2 SIGIRR SIGLEC15 SIGMAR1 SIL1 SIRT7 SKIC2 SLAMF8 SLC10A3 SLC11A1 SLC12A4 SLC12A9 SLC15A3 SLC16A3 SLC16A5 SLC1A4 SLC20A1 SLC22A5 SLC25A25 SLC26A6 SLC27A1 SLC27A3 SLC27A4 SLC29A3
SLC2A5 SLC2A8 SLC33A2 SLC35A2 SLC35B1 SLC35B2 SLC35C1 SLC35E4 SLC35F6 SLC35H1 SLC37A1 SLC37A2 SLC38A10 SLC38A12 SLC38A7 SLC39A1 SLC39A13 SLC39A7 SLC41A3 SLC49A3 SLC4A2 SLC52A1 SLC52A2 SLC61A1 SLC66A1
SLC67A1 SLC6A7 SLC75A1 SLC7A7 SLC8B1 SMPD1 SNAI3 SNRNP70 SNX15 SNX21 SNX22 SOWAHD SPARC SPATA2L SPG7 SPINT1 SPON2 SPRY2 SPTAN1 SPTBN2 SREBF1 SREBF2 SRPRA SRRT SSR4
ST14 STARD3 STEAP3 STIM1 STIMATE STK11IP STMN3 STOML1 STX1A SUGP1 SULT1A1 SULT1A2 SULT1A3 SULT1A4 SUMF2 SUN2 SURF4 SURF6 SUSD1 SUV39H1 SWSAP1 SYNGR1 SYNGR2 SYVN1 TACC3
TAF6L TAOK2 TAPBPL TBC1D10C TBCC TBCD TBX21 TBXAS1 TCHP TCIRG1 TCN2 TECR TEKTIP1 TELO2 TEPSIN TEX264 TGM1 THEM6 THTPA TIE1 TIGD5 TIMM29 TIMP2 TKT TLCD1
TLNRD1 TM2D2 TM2D3 TM7SF2 TM9SF1 TMBIM1 TMC6 TMED1 TMED3 TMED4 TMED9 TMEM101 TMEM102 TMEM107 TMEM109 TMEM115 TMEM120A TMEM127 TMEM129 TMEM158 TMEM161A TMEM177 TMEM179B TMEM184A TMEM184B
TMEM185A TMEM185B TMEM186 TMEM201 TMEM203 TMEM205 TMEM208 TMEM214 TMEM222 TMEM223 TMEM234 TMEM259 TMEM39B TMEM42 TMEM44 TMEM53 TMEM59 TMEM62 TMEM63A TMEM79 TMEM80 TMEM86A TMEM9 TMUB1 TMUB2
TNFRSF10A TNFRSF10B TNFRSF10C TNFRSF10D TNFRSF12A TNFRSF1A TNFSF13 TNFSF18 TNNI2 TOB1 TOB2 TOM1 TOR1B TOR2A TP53I13 TPCN1 TPP1 TPST2 TRAF4 TRAPPC14 TRAPPC5 TREM2 TREML1 TRIM17 TRMT2A
TRPM2 TRPV2 TRUB2 TSLIG3C TSPAN4 TSSK4 TSSK6 TTI2 TTYH3 TUBB2A TUBB4B TUFM TWF2 TXLNA TXNDC5 TXNIP TYMP U2AF1L4 UAP1L1 UBE2S UBIAD1 UBOX5 UFSP1 UNC45A UNC93B1
UPF1 UQCC3 UQCC4 UQCRC1 USP19 USP20 USP5 VPS18 WDCP WDR74 WDR81 WFS1 XAB2 XYLT2 YARS2 YIF1B YIPF2 YIPF3 YJU2B ZBTB3 ZBTB45 ZBTB48 ZBTB7A ZC3H10 ZCCHC3
ZDHHC12 ZDHHC16 ZDHHC24 ZFP92 ZFPL1 ZFTRAF1 ZIK1 ZMYND15 ZNF112 ZNF124 ZNF136 ZNF2 ZNF250 ZNF263 ZNF267 ZNF276 ZNF3 ZNF316 ZNF319 ZNF324 ZNF324B ZNF408 ZNF418 ZNF446 ZNF469
ZNF526 ZNF557 ZNF558 ZNF574 ZNF579 ZNF597 ZNF629 ZNF646 ZNF670 ZNF687 ZNF691 ZNF696 ZNF7 ZNF703 ZNF707 ZNF746 ZNF764 ZNF784 ZNF786 ZNF836 ZNF841 ZNHIT2 ZSCAN2 ZSCAN21 ZSCAN22
ZSCAN25 ZSWIM3 ZSWIM8
